Disease: Familial Hypophosphatemia
Species: Rattus norvegicus
Database: Rat Genome Database disease ontology annotations
Description: An inherited condition of abnormally low serum levels of PHOSPHATES (below 1 mg/liter) which can occur in a number of genetic diseases with defective reabsorption of inorganic phosphorus by the PROXIMAL RENAL TUBULES. This leads to phosphaturia, HYPOPHOSPHATEMIA, and disturbances of cellular and organ functions such as those in X-LINKED HYPOPHOSPHATEMIC RICKETS; OSTEOMALACIA; and FANCONI SYNDROME.
Identifier: DOID:9007740
Synonyms: Familial Hypophosphatemias; Hyperphosphaturia; Phosphate Diabetes; Phosphaturia
Parent terms: is a hypophosphatemia; is a renal tubular transport disease; is a metal metabolism disorder
Child terms with annotated genes: Familial Hypophosphatemic Rickets (11)
Evidence codes: ISO sequence orthology; TAS traceable author statement

Genes annotated directly (4):
- Clcn5 (Cl-/H+ antiporter 5): ISO from ClinVar
- Gatm (glycine amidinotransferase): ISO from ClinVar PMID:25741868
- Wdr72 (WD repeat domain 72): ISO from ClinVar PMID:19853237
- Fgf23 (fibroblast growth factor 23): TAS PMID:12419819

Further genes annotated to more specific terms (9):
- Bglap (bone gamma-carboxyglutamate protein)
- Dmp1 (dentin matrix acidic phosphoprotein 1)
- Enpp1 (ectonucleotide pyrophosphatase/phosphodiesterase 1)
- Fam20c (FAM20C, golgi associated secretory pathway kinase)
- Phex (phosphate regulating endopeptidase X-linked)
- Pth (parathyroid hormone)
- Slc34a1 (solute carrier family 34 member 1)
- Slc34a3 (solute carrier family 34 member 3)
- Vdr (vitamin D receptor)
